Gene list: CEMVR(WBbt:0004939)
Species: Caenorhabditis elegans
Database: WormEnrichr library Anatomic Associations WormBase 2018
Set type: genes associated with an anatomical structure

Genes (24):
stam-1 daf-19 pkd-2 cil-7 klp-6 lov-1 daf-37 tba-6 tbb-4 ceh-30 unc-86 unc-17 nphp-2 osm-3 cwp-5 ida-1 atp-2 nphp-4 flp-19 cho-1 osm-9 ccpp-1 nphp-1 osm-6
